# mRNA 5'-diphosphatase activity

Organism: Schizosaccharomyces pombe
Source: Gene Ontology annotations
Aspect: molecular function
Evidence codes: IBA biological aspect of ancestor; IDA direct assay

Catalysis of the removal of a 5' terminal diphosphate from the 5'-triphosphate end of an mRNA, leaving a 5'-monophosphate end.

Genes annotated directly (1):
- din1 (RNA NAD-cap (NAD-forming) hydrolase/RNA pyrophosphohydrolase Din1): enables, IDA PMID:19194460; IBA

Identifier: GO:0034353
Parent terms: is a polynucleotide 5'-phosphatase activity; is a pyrophosphatase activity; is a catalytic activity, acting on RNA
